Hepatocellular Necrosis
Homo sapiens, Harmonizome dataset DisGeNET Gene-Phenotype Associations

Link: https://www.disgenet.org/browser/0/1/0/C1855038
Set type: phenotype
Association: gene-phenotype associations curated from genetic association studies
Measurement: genetic association by data aggregation from genome-wide association and other genetic association studies

Genes (40):
ACADL, ACADVL, ALB, BBC3, BCS1L, CAD, CASP3, CCL22, CCL4, CLEC4F, CNR2, COX10, COX15, DGUOK, DNASE1L3, F2RL1, GPT, IL17A, IL37, KRT18, LOC105371045, MAPK8, MLKL, NFE2L2, NHLRC2,
NOS3, P4HB, PIK3CA, PIK3CB, PIK3CD, PIK3CG, PPARA, PPARG, RENBP, SDHA, SLC17A5, SURF1, TNFSF10, TSLP, VWF
